mycophenolate mofetil
Homo sapiens, DSigDB

Evidence: approved drug, PubChem bioassay activity

Targets (9):
- ESR1 (estrogen receptor 1): Ratio Potency (uM) 0.213138 uM; Potency 3.378 uM; Potency 13.3332 uM
- IMPDH1 (inosine monophosphate dehydrogenase 1)
- AR (androgen receptor): Potency 0.674 uM
- NFE2L2 (NFE2 like bZIP transcription factor 2): Ratio Potency (uM) 1.05901 uM
- TP53 (tumor protein p53): Potency 0.1059 uM; Ratio Potency (uM) 0.141232 uM
- NR1H4 (nuclear receptor subfamily 1 group H member 4): Potency 1.4959 uM
- IMPDH2 (inosine monophosphate dehydrogenase 2)
- PPARG (peroxisome proliferator activated receptor gamma): Potency 0.473 uM
- TDP1 (tyrosyl-DNA phosphodiesterase 1): Potency 0.1334 uM; Potency 0.1679 uM
